# PMC10247733-41408 2023 863 MOESM2 ESM.pdf-163-FOXL1 FOXL1

Organism: Homo sapiens
Source: Enrichr library Rummagene transcription factors
Set type: gene sets mined from supplementary tables of open-access papers
Resource: https://rummagene.com/

Genes (38):
- FOXS1 (forkhead box S1)
- FOXP1 (forkhead box P1)
- FOXR1 (forkhead box R1)
- FRA10AC1 (FRA10A associated CGG repeat 1)
- FRG2 (FSHD region gene 2)
- FOXL2 (forkhead box L2)
- FRAS1 (Fraser extracellular matrix complex subunit 1)
- FRG1 (FSHD region gene 1)
- TNNI3K (TNNI3 interacting kinase)
- FOXR2 (forkhead box R2)
- FOXQ1 (forkhead box Q1)
- FOXO3 (forkhead box O3)
- FRAT2 (FRAT regulator of Wnt signaling pathway 2)
- FRG2C (FSHD region gene 2 family member C)
- FOXP4 (forkhead box P4)
- FREM3 (FRAS1 related extracellular matrix 3)
- FRG2B (FSHD region gene 2 family member B)
- FOXM1 (forkhead box M1)
- FPR3 (formyl peptide receptor 3)
- FOXO4 (forkhead box O4)
- FREM2 (FRAS1 related extracellular matrix 2)
- FOXN1 (forkhead box N1)
- TMEM8B (transmembrane protein 8B)
- FREM1 (FRAS1 related extracellular matrix 1)
- FOXN3 (forkhead box N3)
- FOXN2 (forkhead box N2)
- FPGT-TNNI3K (FPGT-TNNI3K readthrough)
- FOXRED2 (FAD dependent oxidoreductase domain containing 2)
- FPGS (folylpolyglutamate synthase)
- FOXN4 (forkhead box N4)
- FOXO1 (forkhead box O1)
- FPR2 (formyl peptide receptor 2)
- FOXP2 (forkhead box P2)
- FPGT (fucose-1-phosphate guanylyltransferase)
- FOXP3 (forkhead box P3)
- FRAT1 (FRAT regulator of Wnt signaling pathway 1)
- FPR1 (formyl peptide receptor 1)
- FOXRED1 (FAD dependent oxidoreductase domain containing 1)

Study: PMC10247733
